MTMR14 (Homo sapiens): relations recorded in MSigDB transcription factor motif sets

MTMR14 has its expression controlled by EBF2; ELK1; FOXF2; GABPA; GABPB2; MAZ; SP1; STAT3; TCF3.